metal resistance: decreased (cadmium dichloride)
Candida albicans SC5314, Candida Genome Database phenotype annotations

Parent terms: is a metal resistance: decreased

Genes whose perturbation gives this phenotype (1):
- MRS4 (Fe(2+) transporter): null, homozygous diploid, classical genetics PMID:22846114
